microRNA set: chr16 14303967 14309371
Species: Homo sapiens
Database: miEAA, miRBase Cluster precursor

microRNAs (2):
hsa-mir-193b, hsa-mir-365a
